phagosome-lysosome fusion
Xenopus laevis, Gene Ontology annotations

The creation of a phagolysosome from a phagosome and a lysosome.

Identifier: GO:0090385
Parent terms: is a vesicle fusion; part of phagolysosome assembly
Aspect: biological process
Evidence codes: IEA electronic annotation

Genes annotated directly (1):
- pikfyve.L (phosphoinositide kinase, FYVE finger containing L homeolog): acts upstream of or within, IEA
